# CAKI2

Organism: Homo sapiens
Source: Enrichr library ARCHS4 Cell-lines
Set type: genes most highly and specifically expressed in a cell line or tissue across uniformly processed public RNA-seq samples
Resource: http://amp.pharm.mssm.edu/archs4

Genes (2394):
A4GALT, A4GNT, AARD, ABCA1, ABCA12, ABCA13, ABCA17P, ABCB1, ABCB6, ABCC1, ABCC2, ABCC3, ABHD15, ABHD3, ABHD8, ABI3, ABLIM3, ABO, ABRACL, ABTB3, ACADS, ACBD5, ACKR3, ACMSD, ACOT7,
ACP5, ACR, ACSM1, ACSM4, ACSM5, ACSS1, ACTBL2, ACTG1P22, ACTL10, ACTL6A, ACTN2, ACTN4, ACTR3, ACVR1, ACVRL1, ADAM12, ADAM21, ADAM23, ADAM9, ADAMTS1, ADAMTS15, ADAMTS16, ADAMTS3, ADAMTS7, ADAMTS8,
ADAMTS9, ADAP2, ADCY5, ADCY6, ADGRB1, ADGRE1, ADGRE5, ADGRF1, ADGRF2P, ADGRF4, ADGRG1, ADGRG2, ADGRG6, ADGRL2, ADHFE1, ADM, ADM2, ADORA1, ADORA2A, ADORA2B, ADPRH, ADPRHL1, ADRA1B, AFAP1L2, AGAP2,
AGMO, AGRN, AHNAK, AHNAK2, AIFM2, AIFM3, AIMP1P2, AJAP1, AJUBA, AK5, AK8, AKAP6, AKAP7, AKNAD1, AKR1B1, AKR1B10, AKR1B10P1, AKR1C1, AKR1C2, AKR1C3, AKR1C4, AKR1C5P, AKR1C6P, AKR1C7P, AKR1C8,
AKR1E2, AKT3, ALDH1A1, ALDH1A3, ALDH2, ALDH3B1, ALG12, ALG1L6P, ALOX12B, ALOX5AP, ALS2CL, AMBP, AMDHD2, AMIGO2, AMMECR1, AMMECR1LP1, AMOTL2, ANAPC16, ANGPTL4, ANKDD1B, ANKRD2, ANKRD20A10P, ANKRD24, ANKRD33B, ANKRD34B,
ANKRD44, ANKRD7, ANKS3, ANKS6, ANLN, ANOS1, ANOS2P, ANTKMT, ANXA1, ANXA10, ANXA2, ANXA4, ANXA7, AOAH, AP1S3, AP2M1, APBB1IP, APOBEC3B, APOBEC3G, APOBEC3H, APOC4, APOL1, APOL2, APOL3, APOL6,
APP, AREG, ARHGAP26, ARHGAP29, ARHGAP40, ARHGAP42, ARHGEF10L, ARHGEF28, ARHGEF35, ARHGEF37, ARHGEF40, ARHGEF5, ARHGEF6, ARL14, ARL4C, ARL4D, ARL6IP1, ARMC12, ARMC3, ARMCX1, ARMCX2, ARNT2, ARPC1B, ARPC2, ARRDC2,
ARSA, ARSD, ARSJ, ARSL, ART1, ART5, ASAP2, ASB2, ASB9, ASCL5, ASIC2, ASIC5, ASPDH, ASPH, ASPHD1, ASS1P1, ASS1P10, ASTN1, ATOH8, ATP10A, ATP10D, ATP1B1, ATP5MC1P4, ATP5MGP6, ATP5PBP5,
ATP6V0E1, ATP6V1E1, ATP9A, ATRNL1, ATXN10, AVPR1B, AVPR2, AXL, B3GALNT1, B3GALT5, B3GNT3, B3GNT5, B4GALNT1, B4GALNT2, B4GALT4, B4GALT5, B9D2, BAG2, BAIAP2L2, BANK1, BARX1, BASP1P1, BCAR3, BCHE, BCKDHA,
BCL2L1, BCL2L13, BCL7C, BCO1, BCO2, BEND3P1, BEND3P3, BEND6, BEND7, BFSP1, BHLHE41, BHMT, BHMT2, BICC1, BICD1, BICDL1, BID, BIK, BIN1, BIRC3, BLVRB, BMAL2, BMERB1, BMP2K, BMP6,
BMS1P7, BNIP3, BNIP3P22, BNIP3P26, BNIP3P3, BNIP3P33, BNIP3P4, BPIFC, BRINP1, BRINP2, BTBD10, BTBD16, BTC, BTN1A1, BTN3A1, BTN3A3, C13orf42, C1GALT1C1L, C1QL1, C1QL4, C1QTNF6, C1QTNF9, C2CD4A, C2CD4C, C2CD4D,
C7orf57, C8orf34, CA12, CA15P1, CA15P2, CA2, CA7, CA8, CABYR, CABYRP1, CACNA1C, CACNA1G, CACNA1H, CACNA1S, CACNA2D1, CACNA2D3, CALB2, CALCR, CALHM3, CAMK1D, CAMKK1, CAND1, CAP2, CAPG, CAPN14,
CAPN2, CARD10, CARD11, CASK, CASP8, CASTOR1, CATSPER1, CATSPERT, CAV1, CAV2, CAVIN1, CAVIN3, CBR1, CBR3, CBX6, CBX7, CCDC102A, CCDC110, CCDC149, CCDC177, CCDC33, CCDC40, CCDC50, CCDC74A, CCDC89,
CCHCR1, CCL2, CCL5, CCM2L, CCN2, CCN3, CCN5, CCNA1, CCNB3, CCND3, CCNG2P1, CCNJL, CCNYL1, CCNYL2, CCPG1, CCT2, CD109, CD151, CD163L1, CD177, CD22, CD24, CD27, CD274, CD276,
CD2AP, CD40, CD44, CD63, CD68, CD70, CD74, CDC50A, CDCP1, CDH16, CDH2, CDH22, CDH6, CDHR1, CDIPTOSP, CDK15, CDK4, CDK5R2, CDK5RAP2, CDKL1, CDKL2, CDKN2C, CDR1, CDR2, CDR2L,
CDS1, CDSN, CEACAM6, CELA3A, CEMP1, CENPM, CEP20, CFAP206, CFAP43, CFAP47, CFAP61, CFAP73, CFAP91, CFHR1, CFHR5, CFLAR, CGAS, CGB2, CGB7, CGB8, CHCHD2P7, CHCHD3P2, CHGA, CHL1, CHRNA6,
CHST1, CHST11, CHST15, CHST2, CHST3, CHST7, CIART, CIB1, CIMAP1B, CIMAP1C, CIMAP1D, CIMAP2, CLCA3P, CLCF1, CLCN3P1, CLCN4, CLDN1, CLDN10, CLDN14, CLDN16, CLDN2, CLDN23, CLDN3, CLDN4, CLEC19A,
CLEC2B, CLEC4E, CLIP4, CLPSL2, CLSTN2, CLTRN, CLUHP10, CLXN, CMBL, CMPK2, CMTM3, CNBD1, CNNM1, CNNM4, CNPY2, CNR1, CNRIP1, CNTN4, CNTN5, CNTN6, CNTNAP3, CNTNAP3B, CNTNAP3P2, COL18A1, COL20A1,
COL22A1, COL4A1, COL4A2, COL4A3, COL4A4, COL6A1, COL6A2, COL7A1, COL8A1, COLGALT1, COPZ1, COTL1, COXFA4L2, CP, CPD, CPEB1, CPEB2, CPM, CPNE8, CPO, CPPED1, CPSF1P1, CREB5, CREG2, CRHR1,
CRIM1, CRIP2, CRISPLD1, CRLF2, CRLS1, CRYAB, CRYBB3, CRYM, CRYZ, CSF1, CSF2, CSGALNACT1, CSRNP3, CST1, CST2, CST4, CST5, CTAGE4, CTNNA1P1, CTSC, CTSD, CTSE, CTSL, CTSL3P, CTSLP1,
CTSLP4, CTSLP6, CTSO, CTSZ, CTXN2, CUEDC1, CX3CL1, CXCL10, CXCL5, CXCL6, CXXC4, CYCSP1, CYP1B1, CYP24A1, CYP26B1, CYP27C1, CYP2C8, CYP2S1, CYP2T1P, CYP2T3P, CYP39A1, CYP4F11, CYP4F12, CYP4F2, CYP4F23P,
CYP4F25P, CYP4F3, CYP4V2, CYP7B1, CYRIA, CYS1, CYYR1, DAPK1, DAW1, DCAF12L1, DCBLD2, DCDC2, DCLK1, DCLK2, DDAH2, DDC, DDI1, DDIT4L, DDO, DDR1, DDX3Y, DDX43, DDX43P3, DDX60, DEFB1,
DEFB108B, DEFB109D, DENND2D, DENND6B, DEPTOR, DGCR5, DGKG, DGKI, DHFRP1, DHRS3, DHX58, DIO3, DIRAS2, DISP1, DKK3, DLX5, DMGDH, DMRT1, DMRT2, DMRTA1, DNAAF11, DNAAF19, DNAH5, DNAJB3P, DNAJC19P5,
DNAJC22, DND1P1, DNER, DNM1, DNM1P47, DNM2, DNMT3B, DNTT, DOCK10, DOCK2, DOCK3, DOK5, DOK7, DOP1B, DPP10, DPP4, DPPA3P1, DPY19L1, DPY19L2, DPY19L2P1, DPY19L2P4, DPY19L2P5, DPYSL3, DRAM1, DRC1,
DRC10, DRC11, DSCAML1, DSPP, DST, DSTN, DSTNP2, DSTNP5, DTD1, DTX1, DTYMK, DUSP1, DUSP10, DUSP13B, DUSP23, DUSP4, DUSP5, DUX4L51, DUX4L9, DUXAP8, DYNC2LI1, DYNLRB2, DYRK2, DZIP1L, EBF4,
EBI3, ECE1, ECHDC3, ECM1, ECT2, EDA2R, EDIL3, EDN2, EDNRB, EEF1A2, EEIG1, EEPD1, EFHB, EFNA5, EGF, EGFR, EGLN1, EGLN1P1, EGLN3, EHD3, EID3, EIF1AY, EIF4E2P2, EIF5A2, ELF3,
ELFN2, ELOVL2, EMP1, EMP3, EN2, ENDOU, ENO2, ENPEP, ENPP7P10, ENTPD7, ENTREP2, EPB41L1, EPB41L2, EPDR1, EPHA2, EPHA4, EPHB1, EPHB2, EPHX1, EPS15L1, EPS8, EPS8L2, ERAP1, ERAP2, ERCC2,
EREG, ERFE, ERGIC1, ERLN, ESPL1, ESRRG, ETHE1, ETV5, ETV6, EVA1A, EVA1B, EVPL, F2RL2, FA2H, FAABTP, FABP5, FABP6, FABP9, FAH, FAM107B, FAM114A1, FAM149A, FAM174B, FAM187A, FAM197Y9,
FAM201B, FAM228A, FAM234A, FAM3C, FAM43B, FAM50B, FAM86MP, FAM90A1, FAM90A11, FAM90A13, FAM90A20, FAM90A2P, FANK1, FAS, FAT1, FAT3, FAT4, FAXC, FBLN7, FBN1, FBP2, FBXL16, FBXL7, FBXL9P, FBXO17,
FBXO27, FBXW10, FBXW10B, FCAMR, FER1L4, FFAR1, FGD1, FGD4, FGD6, FGF18, FGF2, FGFBP1, FGFR1, FGFR4, FGFRL1, FHAD1, FHL1, FHL2, FHOD3, FIBCD1, FIGN, FIGNL2, FKBP10, FKBP9, FLG,
FLNA, FLNB, FLOT1, FLRT3, FLYWCH1, FMN1, FN1, FN3KRP, FNDC10, FNDC11, FNDC3B, FNIP2, FOLR1, FOSL1, FOSL2, FOXA2, FOXC1, FOXC2, FOXF1, FOXF2, FOXL1, FOXQ1, FRG1CP, FRMD4B, FRMPD2,
FSBP, FSCN1, FSTL3, FTCDNL1, FTH1, FTL, FTSJ1, FUCA1P1, FUT9, FXYD2, FXYD6-FXYD2, FZD7, FZD8, G0S2, G6PD, GABRA5, GABRB1, GADD45G, GAL3ST1, GALE, GALNT12, GALNT14, GALNT18, GALNT9, GAPDHP14,
GAPDHP15, GASK1B, GATM, GBP3, GCGR, GCKR, GCLC, GCLM, GCNT2, GDA, GDF1, GDF15, GEM, GEMIN8P4, GFPT1, GFRA1, GGT1, GGT2P, GGT3P, GGT4P, GGT8P, GGTLC1, GGTLC2, GIPC1, GJA1,
GJA3, GJB2, GJB4, GJC1, GJD3, GLA, GLCE, GLDC, GLI2, GLI3, GLIPR1L1, GLIS1, GLIS2, GLIS3, GLP2R, GLRA2, GLS, GLYATL1, GLYATL1P2, GLYATL2, GNA12, GNA13, GNAI1, GNB4, GNG11,
GNGT2, GNS, GOLGA6A, GOLGA6L2, GOLGA6L7, GOLGA7B, GOLGA8H, GOLGA8Q, GOLGA8UP, GOLGA8VP, GOLM2, GPA33, GPAA1, GPAT3, GPC1, GPC4, GPC6, GPI, GPNMB, GPR132, GPR146, GPR15, GPR160, GPR19, GPR27,
GPR39, GPR45, GPR55, GPRC5A, GPRC5B, GPRC5C, GPRIN2, GPRIN3, GPX1, GPX1P1, GPX2, GPX3, GPX8, GRAMD2B, GRAPL, GRB7, GREM2, GRIA4, GRID1, GRIN2B, GRIP1, GRM1, GRM5, GSAP, GSDMD,
GSPT2, GSR, GSTA10P, GSTA3, GSTA4, GSTA8P, GTF3C5, GTSE1, GUCA1C, GUCY1A1, GUCY1B1, GUCY1B2, GUCY2EP, GULP1, GUSB, GYPC, H2AB1, H2AJ, H3-7, H4C6, HABP2, HACD1, HACD4, HACE1, HAPLN3,
HAS3, HAVCR1, HCFC1R1, HCG4, HCG4P3, HCN4, HDAC9, HDX, HECW1, HECW2, HERC2P7, HERC5, HERC6, HEY2, HGD, HHAT, HHIPL2, HIBADH, HIPK2, HKDC1, HLA-A, HLA-B, HLA-C, HLA-F, HLA-V,
HLX, HM13, HMGA1P8, HMGA2, HMGB1P16, HMGB2P1, HMGB3P20, HMOX1, HNF1A, HNF1B, HNF4G, HOGA1, HOMER3, HOXA1, HOXA10, HOXA2, HOXA3, HOXA4, HOXA5, HOXA7, HOXA9, HOXB2, HOXB7, HOXC10, HOXD10,
HOXD11, HOXD3, HOXD4, HOXD8, HOXD9, HPCAL1, HPD, HPS3, HRCT1, HRNR, HS3ST2, HS3ST3A1, HS3ST4, HS6ST3, HSD17B14, HSD17B3, HSD3B7, HSFX1, HSPA12A, HSPA2, HSPB8, HSPG2, HTATIP2, HTATSF1P2, HTR1D,
HTR3D, HTRA1, HUNK, HUS1B, HYDIN2, ICOSLG, ID1, ID3, ID4, IER5L, IFFO1, IFI16, IFI27, IFI27L2, IFI35, IFI44, IFI44L, IFIH1, IFIT1, IFIT1B, IFIT2, IFIT3, IFITM10, IFNAR2, IFNB1,
IFNL1, IFT27, IFT70A, IFT80, IGDCC4, IGFBP3, IGFBP4, IGFBP6, IGFBP7, IGFBPL1, IGFL1P1, IGFL2, IGFN1, IGKV1OR-2, IGKV1OR1-1, IGKV1OR2-1, IGLJCOR18, IGSF3, IHO1, IKBIP, IKBKE, IL10RB, IL12A, IL15, IL15RA,
IL18, IL1R2, IL22RA1, IL32, IL36A, IL36B, IL4I1, IL6, IL7, IMPA2, IMPDH1P10, INAVA, INHBA, INHBB, INPP4B, INSL5, INSYN2B, IPMK, IQGAP3, IRF5, IRF8, IRS2, IRX5, ISCA1P4, ISG15,
ISLR, ISM1, ITGA3, ITGAD, ITGAM, ITGAV, ITGAX, ITGB1, ITGB3, ITGB5, ITGB6, ITGB7, ITGB8, ITM2B, ITPR3, ITSN1, IVNS1ABP, JAG1, JAKMIP1, JAKMIP3, JCAD, JOSD1, KAAG1, KANK1, KANSL3,
KAZN, KBTBD11, KCNE2, KCNH1, KCNH3, KCNIP1, KCNJ16, KCNK1, KCNK12, KCNK3, KCNK9, KCNMA1, KCNQ3, KCNS3, KCP, KCTD14, KCTD16, KCTD17, KCTD19, KCTD4, KCTD9P4, KDELR2, KDELR3, KDM5D, KHDRBS3,
KIAA0319, KIAA0408, KIAA0930, KIF12, KIF17, KIF3C, KIFAP3, KIFC1, KIR2DL1, KIRREL1, KITLG, KLF11, KLF2P1, KLHDC7A, KLHDC9, KLHL13, KLHL14, KLHL4, KLHL5, KLRG2, KMO, KNDC1, KPNA7, KRCC1, KRT19,
KRT2, KRT20, KRT222, KRT223P, KRT25, KRT3, KRT32, KRT4, KRT73, KRT74, KRT78, KRT80, KRT86, KRT8P30, KRT8P43, KRTAP4-1, KRTAP9-12P, KTN1, KYNU, L1CAM, LACTB2, LAMA1, LAMA3, LAMA5, LAMB1,
LAMB3, LAMC1, LAMC2, LAMC3, LAMP2, LAPTM4B, LARP1P1, LASP1, LAT, LBH, LBX2, LCN1P1, LDAF1, LDHA, LDHAL6EP, LDHC, LEMD1, LEMD3, LEPROT, LFNG, LGALS1, LGALS3, LGALS3BP, LGALS9B, LGR4,
LHFPL2, LHX1, LHX2, LIF, LIMCH1, LIMS1, LIN7A, LINC01556, LIPH, LIPI, LITAF, LKAAEAR1, LMAN2L, LMCD1, LMF2, LMNA, LMO1, LOX, LOXL1, LOXL2, LPAR1, LRATD2, LRMDA, LRP4, LRRC23,
LRRC31, LRRC32, LRRC34, LRRC4B, LRRC61, LRRIQ1, LRRIQ4, LRRK2, LRRN4, LSP1P3, LTO1P1, LURAP1L, LXN, LY96, LYNX1, LYPD1, LYPD6, LYST, MAFG, MAGED1, MAGED2, MAGEH1, MAL, MAL2, MALL,
MANBAL, MAOB, MAP10, MAP1B, MAP2, MAP3K1, MAP3K14, MAPK11, MAPKAPK3, MAPRE3, MARCHF10, MARCO, MARVELD1, MATN2, MATN4, MBOAT1, MCCD1P2, MCTP1, MCU, MDFIC, MDGA1, MDH1B, ME3, MEGF6, MEGF8,
MEGF9, MEIOB, MEIOSIN, MEIS3, MELTF, MEPE, MET, METRN, METTL1, METTL25, METTL27, MFGE8, MFSD1, MGAT4B, MGAT5B, MGLL, MGMT, MGST1, MGST3, MICAL2, MICD, MIF, MIR1915HG, MITF, MLF2,
MLKL, MLLT11, MLPH, MMP16, MMP24, MMP26, MMP7, MMP9, MMRN2, MN1, MOB3C, MOK, MOXD1, MPC2, MPG, MPRIPP1, MRC2, MRGPRD, MRPL42P4, MRPS36P4, MRPS6, MSC, MSR1, MSRB1, MSRB3,
MSX2, MT1DP, MT1L, MTAPP2, MTATP6P16, MTCL1, MTCL2, MTCL3, MTCO2P16, MTFP1, MTMR10, MTMR11, MTND4P11, MTND4P9, MTND5P15, MTNR1B, MTSS1, MUC12, MUCL3, MVP, MXRA5, MYADM, MYBL1, MYBPH, MYEOV,
MYH16, MYH9, MYL6, MYLK, MYO10, MYO1E, MYO3A, MYOCD, MYOF, MYOM3, NAP1L2, NAP1L3, NAPEPLD, NAPRT, NARS1P2, NAV2, NAV3, NBEAP3, NBL1, NCAPH2, NCEH1, NCF2, NCKAP5, NDN, NDNF,
NDRG4, NDUFAF4P2, NDUFAF4P3, NDUFB10P2, NEBL, NEFL, NEIL3, NEK6, NELL2, NEMP2, NETO1, NEURL3, NF2, NFE2L2, NFE2L3, NFKB2, NFKBIE, NFKBIZ, NGEF, NHERF4, NHLRC1, NHS, NIBAN1, NID2, NIFKP6,
NIPSNAP1, NKAIN1P1, NKAIN2, NKAIN4, NKX2-2, NKX2-3, NKX2-5, NKX2-8, NLGN1, NLGN4X, NLGN4Y, NLRP3P1, NMBR, NME3, NMNAT1P3, NMNAT3, NMRAL1, NMUR2, NNMT, NOL3, NOTCH2, NPBWR1, NPEPL1, NPHS1, NPTX2,
NPTXR, NPY1R, NPY5R, NQO1, NR0B1, NR1H2, NR1H4, NR2E3, NRCAM, NRG1, NRG2, NRG3, NRIP1, NRTN, NSG2, NT5C1B, NT5E, NTF4, NTF6A, NTHL1, NTN1, NTNG1, NTNG2, NUAK2, NUDT10,
NUDT11, NUDT16L2P, NUDT19P5, NUP210P3, NUPR2, NUS1P2, NXN, NXPE3, NXPH1, NXPH2, NYAP1, NYX, OAS1, OAS3, OASL, OBSCN, OCA2, OCIAD2, ODAD4, ODF1, OFCC1, OGFRL1, OIP5, OLAH, OLFM5P,
OLFML2B, OLIG1, OOEP, OOSP1P2, OPN3, OPN4, OR11H12, OR1B1, OR1F1, OR1H1P, OR1Q1, OR2A1, OR2A13P, OR2A7, OR2A9P, OR2S1P, OR2S2, OR4F13P, OR4F15, OR7E154P, OR7E26P, OR7E47P, OR7M1P, ORAI2, ORAI3,
OSBPL10, OSGIN1, OSGIN2, OSR1, OTOL1, P2RX4, P2RX6, P2RX6P, P3H2, P3H4, P4HTM, PABPC4L, PACSIN2, PADI1, PADI3, PAG1, PALLD, PALM2AKAP2, PANX2, PAPLN, PAPSS2, PAQR3, PAQR5, PARD3, PARP10,
PATJ, PAWR, PAX2, PAX8, PBX4, PCDH1, PCDH10, PCDH20, PCDH7, PCDHA2, PCDHA3, PCDHA5, PCDHA7, PCDHAC2, PCDHB10, PCDHB5, PCDHB7, PCDHGB7, PCDHGC3, PCOLCE2, PCSK1N, PCSK2, PCSK5, PDCL3P1, PDE4DIPP1,
PDGFB, PDGFC, PDGFD, PDIA6, PDILT, PDK3, PDLIM7, PDPK2P, PDSS2, PDXK, PDZK1, PDZK1IP1, PECR, PEG10, PEPD, PERP, PEX5L, PFKFB3, PFKL, PFKP, PFN2, PFN4, PGAM1, PGAM1P1, PGAP4,
PGBD5, PGK1, PGLS, PGRMC1, PGRMC2, PHB1P19, PHEX, PHLDA3, PHOSPHO1, PHYH, PI3, PIMREG, PIR, PISD, PITRM1, PIWIL4, PKD2, PKHD1, PKIB, PKM, PLA1A, PLAAT1, PLAAT2, PLAAT3, PLAAT4,
PLAAT5, PLAUR, PLBD1, PLCB4, PLCH1, PLEC, PLEK, PLEKHA2, PLEKHA6, PLEKHA7, PLEKHF1, PLEKHG3, PLEKHH2, PLEKHN1, PLIN2, PLIN3, PLK2, PLOD2, PLPP2, PLPP4, PLPPR5, PLSCR4, PLXNB2, PMEL, PMM1,
PMM2, PMM2P1, PNLIPRP2, PNMA6A, POFUT1, POLR2MP1, POM121L1P, POPDC3, PORCN, POTEF, POU3F3, POU5F1, PPARG, PPFIA2, PPFIA4, PPFIBP1, PPIF, PPM1AP1, PPP1R14BP2, PPP1R14C, PPP1R1A, PPP1R2P1, PPP1R2P2, PPP1R37, PPP1R3F,
PPP1R9A, PPP2CB, PPP2R2C, PPP4R1L, PRAMEF15, PRDM13, PRDM8, PRDX1, PRDX2P1, PREX1, PREX2, PRICKLE1, PRKAG2, PRKCA, PRKCG, PRKCI, PRKCQ, PRKD1, PROSER2, PRR15, PRR23A, PRR29, PRR34, PRR5, PRRX2,
PRSS1, PRSS16, PRSS3, PRSS36, PRSS57, PRYP3, PSAP, PSMA2P3, PSMB8, PSMB9, PSMD10P2, PSMD4P1, PSORS1C1, PSORS1C2, PTCHD3P1, PTCHD4, PTGER2, PTGES, PTGR1, PTH1R, PTH2R, PTHLH, PTPN14, PTPN20, PTPN20CP,
PTPN3, PTPRD, PTPRJ, PTPRN, PTPRO, PTPRR, PTPRU, PTX3, PURG, PXDC1, PXDN, PXMP2, PYCARD, PYDC2, PYGB, PYY, QRFPR, QRSL1P2, RAB10, RAB32, RAB34, RAB36, RAB38, RAB40A, RAB7B,
RAB9B, RACGAP1, RAD21L1, RAD51AP2, RAI14, RAI2, RALB, RANGAP1, RAP1B, RAP2CP1, RAPGEF3, RARB, RARRES2, RASAL1, RASD2, RASL11A, RASSF10, RASSF2, RASSF3, RASSF7, RBCK1, RBFOX1, RBM17P1, RBM20, RBM46,
RBM47, RBMS1, RBMS2, RBPMS, RCC2P1, RDH10, RELB, RELN, RESP18, RFFL, RFPL1, RFPL2, RFPL3S, RFPL4AP6, RGL3, RGS11, RGS14, RGS17, RGS20, RGS22, RGS9, RHBDF2, RHBDL2, RHBDL3, RHOF,
RHPN2, RIBC2, RIMBP3, RIMBP3B, RIMKLA, RIN1, RIN2, RIPK4, RIT1, RNF103-CHMP3, RNF112, RNF121, RNF128, RNF135, RNF144B, RNF157, RNF185, RNF213, RNF215, RNF217, RNF2P1, RNLS, RNPEP, ROBO2, ROPN1L,
RPH3AL, RPL12P28, RPL17P11, RPL18P11, RPL21P54, RPL23AP1, RPL23AP49, RPL26L1, RPL31P59, RPL32P33, RPL38P4, RPL39P18, RPL7P38, RPLP0P1, RPS12P2, RPS15AP36, RPS20P35, RPS20P4, RPS23P1, RPS26P15, RPS2P32, RPS3AP24, RPS4Y1, RPS5P7, RPSAP41,
RPSAP70, RRAD, RRAS, RRAS2, RSAD2, RSL24D1P5, RSPH1, RSPH14, RSPO3, RTCB, RTL6, RTL8B, RTN4, RTN4R, RTN4RL1, RUNX2, RYR2, S100A10, S100A16, S100A6, S1PR3, S1PR5, SAA1, SACK1C, SALL1,
SAMD11, SAMD5, SARDH, SBK3, SCG2, SCG5, SCGB1A1, SCGB2A1, SCHIP1, SCML2P1, SCN3A, SCN4A, SCNN1B, SDC1, SDC4, SDCBP, SDK1, SDSL, SEC14L6, SEC16B, SEC24D, SEC61G, SEL1L3, SELENOM, SEMA3B,
SEMA3C, SEMA3E, SEMA3F, SEMA4B, SERPINA6, SERPINB5, SERPINB7, SERPINE2, SERPINI2, SERTM1, SERTM2, SEZ6L2, SFN, SFRP4, SGCE, SGIP1, SGK2, SGMS2, SH2D4A, SH2D5, SH3BP2, SH3PXD2B, SH3RF2, SHANK3, SHH,
SHISA2, SHISA4, SHISA9, SHISAL1, SHKBP1, SHROOM4, SIGLEC12, SIGLEC18P, SIGLEC9, SIK1, SIM1, SIPA1L2, SIPA1L3, SIRPA, SIRPAP1, SIRPB3P, SIRPG, SIX2, SKAP2, SKIL, SLC10A2, SLC12A8, SLC15A4, SLC16A12, SLC16A3,
SLC16A4, SLC16A7, SLC17A1, SLC17A3, SLC17A9, SLC1A1, SLC22A15, SLC22A2, SLC25A1P5, SLC26A1, SLC26A2, SLC26A7, SLC27A3, SLC2A1, SLC2A12, SLC2A13, SLC2A4RG, SLC2A6, SLC34A1, SLC35F3, SLC35F5, SLC35F6, SLC37A1, SLC39A1, SLC39A2,
SLC3A1, SLC3A2, SLC41A2, SLC47A2, SLC48A1, SLC4A4, SLC52A2, SLC52A3, SLC5A3, SLC5A4, SLC60A1, SLC66A1LP, SLC6A15, SLC6A17, SLC6A6, SLC7A11, SLC8A1, SLC9A2, SLC9A7P1, SLC9A9, SLC9D1, SLCO2B1, SLCO3A1, SLCO4A1, SLCO4C1,
SLFN12, SLFN13, SLIT3, SLITRK4, SMAD3, SMAD6, SMAD7, SMC1B, SMCO2, SMIM10, SMIM14, SMIM17, SMIM22, SMIM45, SMO, SMPX, SMTNL2, SMURF1, SNAI2, SNAP25, SNCA, SNCG, SNHG33, SNPH, SNTA1,
SNTB1, SNX10, SNX17, SNX18P12, SNX18P25, SNX18P7, SNX18P9, SNX21, SNX25P1, SNX29, SNX29P1, SNX7, SNX8, SOAT1, SOD3, SORCS2, SOST, SOX1, SP8, SPAG17, SPAG4, SPANXA1, SPANXA2, SPANXD, SPANXN5,
SPARC, SPARCL1, SPATA12, SPATA18, SPATA20, SPATA31E1, SPATA31E3P, SPDL1, SPDYE19P, SPEF1, SPINK13, SPINT2, SPMAP2, SPNS1, SPOCK1, SPOCK3, SPP1, SPSB1, SPSB2, SPTBN1, SPX, SQOR, SQSTM1, SRC, SRGAP1,
SRGN, SRP68P3, SRPX2, SRXN1, SSH2, SSPN, SST, SSTR1, SSTR5, ST3GAL5, ST8SIA2, STAC, STARD3NL, STAT1, STAT4, STAT6, STATH, STAU2, STBD1, STK32B, STOX2, STRA6, STXBP6, STYK1, SULT1A1,
SULT1C2, SULT1C3, SULT1C4, SUMO2P13, SUMO2P18, SVIL, SVIL2P, SYCE1L, SYCP2, SYDE1, SYNGR3, SYNM, SYT1, SYT13, SYT17, SYTL3, TAGLN2, TAGLN3, TALDO1, TAP1, TAPBP, TAS2R1, TAS2R2, TBC1D10A, TBC1D14,
TBC1D19, TBC1D2, TBC1D3L, TBC1D3P1, TBC1D8, TBX19, TBXAS1, TCIM, TCN1, TCN2, TDO2, TDP2, TDRP, TEF, TENM3, TERF1, TERF1P5, TEX15, TEX21P, TFAMP1, TFPI2, TGFA, TGFB2, TGFBI, TGIF1,
TGM2, TGM3, THAP10, THBD, THEM5, THOC6, THSD1, THSD7A, TIMD4, TIMP2, TIMP4, TINAG, TINAGL1, TLCD4-RWDD3, TLDC2, TLE6, TLL1, TLL2, TLN2, TLR1, TLR2, TLR3, TLR4, TLR6, TM4SF18,
TM4SF19, TM4SF19-DYNLT2B, TM7SF3, TMBIM4, TMBIM6, TMCC2, TMCO4, TMEFF1, TMEM106B, TMEM130, TMEM139, TMEM144, TMEM14A, TMEM14B, TMEM156, TMEM160, TMEM165, TMEM169, TMEM17, TMEM178B, TMEM179, TMEM185B, TMEM200B, TMEM205, TMEM243,
TMEM255A, TMEM265, TMEM270, TMEM35B, TMEM47, TMEM51, TMEM54, TMEM72, TMEM9, TMEM92, TMIE, TMOD1, TMSB10, TMSB4Y, TMT1B, TNF, TNFAIP2, TNFAIP6, TNFRSF10C, TNFRSF11B, TNFRSF12A, TNFRSF17, TNFSF18, TNFSF9, TNIK,
TNIP1, TNNI3K, TNNT1, TNS3, TOP1P1, TOP3BP1, TOX, TP53BP2, TP53I3, TP73, TPD52, TPD52L1, TPK1, TPM1, TPM4P1, TPPP3, TPRA1, TPSP2, TPST1, TPTE2P1, TPTE2P6, TRABD2B, TRAF1, TRAM1, TRAM1L1,
TRANK1, TRAV13-2, TRAV30, TRBV14, TRBV20OR9-2, TRBV29OR9-2, TRBV8-2, TRBVB, TREML3P, TREML4, TREX1, TRGV5, TRGV5P, TRGV6, TRGV7, TRGV8, TRHDE, TRIM16, TRIM16L, TRIM2, TRIM29, TRIM31, TRIM34, TRIM47, TRIM55,
TRIM6, TRIM67, TRIM7, TRIM9, TRIOBP, TRL-AAG2-3, TRMT112P3, TRPA1, TRPC4, TRUB1, TSEN34, TSHZ3, TSKU, TSPAN11, TSPAN12, TSPAN13, TSPAN15, TSPAN2, TSPAN33, TSPAN4, TSPO, TSR3, TSSK6, TTC39A, TTC9,
TTLL6, TTYH3, TUBA1C, TUBA4B, TUNAR, TUSC1, TUSC3, TXLNGY, TXN, TXNRD1, TYMP, UBASH3B, UBD, UBE2C, UBE2H, UBE2I, UBL5P4, UCHL1, UCN2, UGDH, UGT1A1, UGT1A2P, UGT1A3, UGT1A4, UGT1A6,
UGT1A7, UGT1A9, ULBP3, ULK4P1, ULK4P3, UMAD1, UNC5A, UNKL, UPK1B, UPP1, UQCRHP1, USP17L2, USP17L4, USP17L6P, USP18, USP9Y, USP9YP4, UTY, UXS1, VAV3, VAX1, VCAM1, VCAN, VDAC1, VEGFC,
VEGFD, VEPH1, VIM, VLDLR, VN1R110P, VN1R9P, VOPP1, VSIG1, VSIG10L, VSIG8, VSNL1, VSTM1, WDR54, WDR72, WEE1, WFDC10B, WFDC13, WFDC3, WNT10A, WNT5A, WNT6, WNT7B, WSCD1, WWC1, WWC3,
WWTR1, XDH, XKR5, XKR6, XKR7, YWHAH, YWHAQ, ZBBX, ZBED1, ZBED2, ZBTB41, ZBTB45P2, ZC3H7B, ZC3HAV1, ZC3HAV1L, ZDHHC1, ZFP36L1, ZFY, ZMAT1, ZMAT4, ZNF114, ZNF132, ZNF135, ZNF214, ZNF229,
ZNF280A, ZNF311, ZNF385D, ZNF395, ZNF469, ZNF603P, ZNF608, ZNF630, ZNF71, ZNF726, ZNF736P9Y, ZNF837, ZNF860, ZNRF2P1, ZPLD1, ZSCAN1, ZSCAN18, ZSCAN23, ZSCAN31
